# positive regulation of mitochondrial RNA catabolic process

Organism: Mus musculus
Source: Gene Ontology annotations
Aspect: biological process
Evidence codes: IEA electronic annotation; ISO sequence orthology; ISS sequence or structural similarity

Any process that activates or increases the frequency, rate or extent of the chemical reactions and pathways involving catabolism in the mitochondrion of RNA transcribed from the mitochondrial genome.

Genes annotated directly (3):
- Grsf1 (G-rich RNA sequence binding factor 1): involved in, ISO
- Pnpt1 (polyribonucleotide nucleotidyltransferase 1): involved in, ISS; IEA; ISO
- Supv3l1 (suppressor of var1, 3-like 1 (S. cerevisiae)): involved in, ISS; IEA; ISO

Identifier: GO:0000962
Parent terms: is a regulation of mitochondrial RNA catabolic process; is a positive regulation of catabolic process; is a positive regulation of RNA metabolic process
Regulates: positively regulates mitochondrial RNA catabolic process
